GO term: tricarboxylic acid transport
Species: Mus musculus
Database: Gene Ontology annotations
Description: The directed movement of tricarboxylic acids into, out of or within a cell, or between cells, by means of some agent such as a transporter or pore.
Identifier: GO:0006842
Parent terms: is a carboxylic acid transport
Child terms with annotated genes: citrate transport (7); tricarboxylic acid transmembrane transport (2)
Aspect: biological process
Evidence codes: IDA direct assay

Genes annotated directly (1):
- Slc13a5 (solute carrier family 13 (sodium-dependent citrate transporter), member 5): acts upstream of or within, IDA PMID:14656221

Further genes annotated to more specific terms (6):
- Sfxn5 (sideroflexin 5)
- Slc13a2 (solute carrier family 13 (sodium-dependent dicarboxylate transporter), member 2)
- Slc13a3 (solute carrier family 13 (sodium-dependent dicarboxylate transporter), member 3)
- Slc25a1 (solute carrier family 25 (mitochondrial carrier, citrate transporter), member 1)
- Slc35g1 (solute carrier family 35, member G1)
- Umod (uromodulin)
